myelination
Danio rerio, ZFIN single-gene phenotypes, by affected structure or process

The process in which myelin sheaths are formed and maintained around neurons. Oligodendrocytes in the brain and spinal cord and Schwann cells in the peripheral nervous system wrap axons with compact layers of their plasma membrane. Adjacent myelin segments are separated by a non-myelinated stretch of axon called a node of Ranvier.

Identifier: GO:0042552
Parent terms: is a axon ensheathment
Child terms with annotated genes: central nervous system myelination (8); myelination in peripheral nervous system (8); myelin assembly (4); myelin maintenance (3); myelination of lateral line nerve axons (8)
Aspect: biological process

Genes whose perturbation gives this phenotype (7):
- lingo1b (leucine rich repeat and Ig domain containing 1b): (premature) WT + MO2-lingo1b ZDB-PUB-140102-9
- slc12a2l (solute carrier family 12 member 2-like): (process quality) slc12a2l<ue58/ue58> ZDB-PUB-210609-4; (process quality) slc12a2l<ue58/ue58>; ue2Tg ZDB-PUB-210609-4
- slc16a2 (solute carrier family 16 member 2): (process quality) slc16a2<biu4/biu4> ZDB-PUB-140926-1
- eif2b3 (eukaryotic translation initiation factor 2B subunit gamma): (disrupted) eif2b3<ck156a/ck156a>; ck5Tg ZDB-PUB-210407-16
- lpin1a (lipin 1a): (disrupted) ck1Tg + MO2-lpin1a ZDB-PUB-210120-2
- elmo1 (engulfment and cell motility 1 (ced-12 homolog, C. elegans)): (decreased occurrence) elmo1<kbc1/kbc1> ZDB-PUB-190605-10; (decreased occurrence) WT + MO2-elmo1 ZDB-PUB-190605-10
- dync1h1 (dynein, cytoplasmic 1, heavy chain 1): (process quality) dync1h1<vu76/vu76>; vu16Tg ZDB-PUB-141210-13; (decreased process quality) dync1h1<vu76/vu76>; vu16Tg ZDB-PUB-141210-13

Further genes annotated to more specific terms (21):
kif1b, etfa, ndrg4, leo1, nkx2.2a, exosc8, abhd12, slc25a17, nrg1, pard3ab, prnprs3, tuba8l3, hmgcs1, adgrg6, pgap3, sox10, vps11, sec63, bace1, adgrg1, bace2
